Compound: DESMETHYLSERTRALINE
Species: Homo sapiens
Database: Probes & Drugs

Targets (4):
- ABCB1 (ATP binding cassette subfamily B member 1): inhibitor
- SLC6A4 (solute carrier family 6 member 4): biochemical pActivity 6.4
- SLC6A2 (solute carrier family 6 member 2): biochemical pActivity 6.6
- SLC6A3 (solute carrier family 6 member 3): biochemical pActivity 5.9
